ABalpppp
Caenorhabditis elegans, Alliance of Genome Resources curated wild-type expression

embryonic cell

Identifier: WBbt:0006089
Parent terms: is a embryonic cell

Genes expressed here (4):
- egl-18 (Putative transcription factor egl-18): (Nematoda Life Stage, in situ reporter) PMID:11532911
- elt-6 (Transcription factor elt-6): (Nematoda Life Stage, in situ reporter) PMID:11532911
- hlh-2 (Helix-loop-helix protein hlh-2): (Nematoda Life Stage, immunohistochemistry) PMID:9187144
- pes-1 (Forkhead box protein pes-1): (Nematoda Life Stage, in situ reporter) PMID:8162851
